# negative regulation of protein depolymerization

Organism: Homo sapiens
Source: Harmonizome dataset GO Biological Process Annotations 2015
Set type: biological process

Any process that stops, prevents or reduces the frequency, rate or extent of protein depolymerization. (Gene Ontology, GO_1901880)

Genes (55):
ADD1, ADD2, APC, ARHGEF2, AURKA, AURKB, AVIL, BMERB1, CAPG, CAPZA1, CAPZA2, CAPZA3, CAPZB, CCNB1, CIB1, CKAP2, CLASP1, CLASP2, DMTN, EML4, EPS8, FGF13, GSN, HDAC6, KATNB1,
LIMA1, LMOD1, LMOD2, LMOD3, MAP6D1, MID1, MID1IP1, PLEKHH2, RDX, SBDS, SCIN, SHROOM2, SPECC1L, SPTA1, SPTAN1, SPTB, SPTBN1, SPTBN2, SPTBN4, SPTBN5, STMN2, TMOD1, TMOD2, TMOD3, TMOD4,
TRIM54, TRIOBP, TWF2, VIL1, VILL

Link: http://amigo.geneontology.org/amigo/term/GO:1901880
